Organism: Homo sapiens
Source: Harmonizome dataset Pathway Commons Protein-Protein Interactions
Set type: interacting protein
Association: protein-protein associations from low-throughput or high-throughput protein-protein interaction data
Measurement: association by data aggregation

Genes (960):
EIF3A, SERBP1, CCT3, HNRNPL, ARFGEF2, STAT1, TUBA1C, PSPC1, TAB1, SRP72, RPS23, RPS17, RPL12, DVL1, SEPTIN7, KIF2A, VPS35, U2SURP, FASTKD2, DMD, WNT7A, CHD1, MX1, RPL8, POLD1,
GUF1, KHSRP, EIF3F, EMG1, YWHAB, LRRC47, TKFC, FZD3, PPP1R10, LIMA1, RAB11A, RPL4, TRIM28, EPRS1, CAND1, RPL26L1, FYN, HNRNPA2B1, TUBB3, SF3A3, LARP1B, RPL28, RPL35A, MOB1A, GRK2,
STXBP5, ELMO1, API5, SPIN3, MCM5, FEN1, MYH10, GLI1, CIRBP, GDI1, LTN1, ACTA2, POLR1G, ARHGEF11, WNT9B, TSR1, SF3B1, RAB7A, RBM14, EIF4G1, AIMP1, CDC5L, DNAJC6, COPS7B, WNT16,
IGF1R, GTF2I, RAC2, NOLC1, DDX17, CUL5, PPIB, DSTN, POLR2C, NAP1L1, SF3B2, RPS19, CSNK2B, PLOD1, RAB1A, ARPC5, GRK5, JAK1, SRSF6, SRP14, MAP3K7, ILF2, H1-5, WNT2B, NMT1,
ACLY, EIF4A1, ASF1A, AP2A1, DCTN2, COASY, FZD8, ARRDC3, PIP4K2A, AGR2, RPS26, C5AR1, SNRPA, WNT4, FUBP1, KIF2C, CAPG, ACSS2, MDM2, ARHGDIB, C11orf58, MAPK9, GNE, POLR1A, RPN1,
RBMX, LUC7L3, PDXK, TFB2M, HNRNPDL, RPS12, GLMN, ESYT1, CSNK2A1, HNRNPA1, FZD10, NELFCD, POP1, XRN2, AKT1, DNAJC9, PRKN, TUBB4A, CXCR3, OSBP, ILF3, ZC3HAV1, CCDC124, MPRIP, STUB1,
SNCA, TPT1, SREBF2, PPP2R1A, HNRNPA0, DTYMK, PPP2CA, PABPC1, CWF19L1, RAB5C, EFHD2, CSNK1E, TOP1, SLC9A1, CES2, ARR3, STK38L, HNF4A, NCKAP1, EEF1A1, RPL24, SET, CPSF6, WNT8B, SRSF4,
G6PD, RPS21, MYH14, UNC45A, PRDX1, ELAVL1, PAICS, YWHAG, AP3S1, EIF5B, CCR2, S100A9, BZW1, WNT3A, CUL4A, RPS24, STAM, POLR3C, TUBB2A, OLA1, ACACA, SRSF2, GNB1, MYOCD, COPS7A,
CCT6A, CNP, KTN1, APLP1, SMARCC1, CCT4, RBM10, CSE1L, TUBA3C, POLRMT, MYO1B, COPRS, CSN2, WNT10B, EWSR1, EIF4H, PRPS2, RPL27A, APP, PRPF19, FIG4, ZNF787, FLNA, EIF4B, FGR,
PRMT5, PLEK2, ME2, EHHADH, POLR3A, SMU1, DGKG, CSNK1A1, PUS7, KNTC1, EIF3B, NME1, RPA1, PPM1B, SND1, RPS25, COPB2, BOP1, CMBL, ACTN1, IQGAP1, C1QBP, TRPV4, CXCR2, CAPZB,
HCRTR1, ARPC5L, MYH1, RANGAP1, SERPINB6, RPL5, FASN, EIF3L, CSNK1G2, ZC3H4, NOP56, CCT5, TOE1, CCR5, NEK6, BAG1, GNG2, HMGB2, KIF5B, IGF2BP1, DDX6, U2AF2, CYFIP1, LRP6, PFKFB2,
H2AX, IGF2BP3, CLTCL1, SNRPB2, ZYX, ATP6V1B2, PEG10, CLPB, COPG1, RRP12, ATP5F1B, PHGDH, CAPN1, MROH1, MICU1, CDK4, LRP4, DYNC1H1, CTNNA1, RPS28, FZD5, HEXIM1, SCAF4, RPL26, PTHLH,
RPS13, RAN, WNT5B, TNPO1, DNM1, SRSF7, DUS3L, RAC1, DDX54, ANXA11, POLR2B, PLCD3, KARS1, RTCA, SRSF5, CSK, COPB1, VAC14, NADSYN1, DAZAP1, TAGLN2, CLTB, MAP2K4, NME2, HEXIM2,
MAP4, PIP4K2C, HCK, HNRNPH2, LRP11, EIF4E, SUPV3L1, ABT1, EIF3M, SRPRA, AGTR1, SGPL1, SDC3, NUCLEOLIN, TALDO1, PYGB, ACSL4, MTDH, RPS2, DHX38, CHUK, YY1, IARS1, DHX16, CLTC,
RPL31, ILK, CXCL9, NOTCH1, SNRNP200, NDUFS1, RPS6, EIF2S1, LIMK1, SNRNP70, CHCHD1, DGKZ, FUS, RPLP0, RPL36, LUC7L2, YES1, ASAH1, TJP1, H4C6, KIF3A, GEMIN5, EXOC4, ARRDC4, TMEM214,
ROR2, RPS3A, POLR1B, NEDD4, RPS7, WNT6, PPM1A, DNM2, POLR1E, FXR1, SFPQ, ANXA7, CLIC1, VCP, RAB10, CAPZA1, PPP1CA, XRCC5, POLR2E, CNBP, PFKM, PLA2G4A, PRPF4, RPS15, SAG,
SRSF3, AXIN1, CLNS1A, CDC42, OPRD1, COPS5, DGKE, LRRC59, ESF1, RPS18, ATR, TARDBP, HDLBP, MAPK1, HMGB3, FMR1, QARS, SRPK2, CDK3, RAB5B, APEX1, HDAC2, HUWE1, MYO1F, WDR26,
HMGB1, SCP2, RPL7A, G3BP2, RPSA, KHDRBS1, ACTG2, ARF1, FZD9, CCAR1, FZD7, POLR3D, SEPTIN9, STAT3, ARRB2, DCD, CYTH2, HIF1A, NSF, ACTB, GTPBP1, FLNC, ARF6, RPL23A, TPM3,
MAP3K14, RPL7L1, PDXP, NOP9, DHX15, RFC5, POLR1F, CPA1, LARP4B, HSPA1B, CFL1, KPNA2, UBQLN1, LDHA, RTF1, CAPZA2, DDX21, RPL11, PFKFB3, PEG3, ZW10, NSUN2, YWHAQ, TCOF1, GSN,
RPS4Y1, ARHGEF12, RPS14, PABPN1, GAPDH, IGF2BP2, PRPF31, PABPC3, EML4, HSP90AA1, SEC31B, RPL14, SPATS2L, NAA50, MAP3K5, RPS29, CPNE8, THRAP3, SLC9A5, CPNE1, HSP90AB1, HNRNPD, GLP1R, IK, HSPA1L,
SSBP1, TP53, CAMK2D, POT1, MAP7, EHD1, HNRNPLL, WNT3, RPS8, RPS15A, RPL7, WNT8A, MAP2K3, UBA52, PKM, SUPT16H, NAA10, NONO, TSLIG3A, PTER, PIK3R2, SSB, EIF3C, CDK13, HS2ST1,
CUL3, MOGS, ARHGAP32, USP24, TUBA8, HTATSF1, WEE1, LRP5, RPN2, RPL19, TCP1, DDX1, RSU1, YWHAZ, EIF3E, NOP16, ZCCHC3, GNAQ, WDR11, CPSF1, CKAP4, UBA1, FANCI, SDHA, VARS2,
ST13P4, EPB41L2, EPB41L3, HNRNPAB, ARHGAP21, NFKBIA, LEO1, PLIN3, EEF2, COPS2, UBE2O, COPG2, ARHGAP17, CUL2, LRPPRC, ALYREF, DDX3X, ASF1B, RNMT, ZC3H15, TPM4, IMPDH2, TTC39B, ARRDC1, SPTBN1,
SNRPD2, HYPK, ACTC1, CPSF7, COPS6, DVL3, WNT2, PTH1R, NARS1, VSNL1, H1-1, PLS1, CAPRIN1, UBR5, LARP1, USP33, PDIA3, TUBB4B, MINPP1, BAG6, DBR1, RPL17, CTNND1, KLC4, IQGAP2,
TUBA4A, MSN, RPL23, IPO4, RCC2, LAP3, RARS1, CXCL11, CCT7, DHX9, EIF2S2, ACOT9, STK38, FN1, TRMT61A, FZD4, LUC7L, WNT7B, BOLA2, DNAAF5, TSLIG3B, NAA15, PDE4D, POLR1C, LRP1B,
CSNK1D, LSM14A, XPO5, ASPH, STRAP, IMP3, NAA16, AP1B1, ARHGAP1, ACTG1, MPO, KHK, SPINDOC, PFKL, ADRB1, IKBKB, SNX2, UBAP2L, RACK1, ITCH, RPP30, DNAH3, STARD10, AP3D1, TP53I3,
UBC, COG1, MYH11, CXCL10, BTK, MPHOSPH10, BZW2, SPIN1, RGS3, STRN3, RPL15, RCC1, GPKOW, TFAM, RPLP1, XPO7, RPS27A, CBS, IQGAP3, BCLAF1, GTPBP10, USP39, LBR, MYO6, PTAFR,
PUS1, KCNAB1, SRRM2, FLNB, RPS4X, DDX47, ATP6V1H, SERPINB1, DDX18, PABPC4, TMOD3, PFKP, TMPO, ADRB2, RPS11, MRPS12, CKAP5, SMG1, COPS4, CD9, ZBTB43, ABCF1, TSN, PRPF6, PRMT1,
DDX46, YWHAE, YBX1, RPLP2, UBXN1, RALGDS, COG6, RPL36A, DHRS2, WDR77, COPS8, DBN1, CTTN, EIF3I, TRAF6, XPOT, EXOSC4, FANCD2, DARS1, MARCKS, PTBP1, HGS, TUBB, IPO5, GTPBP4,
TRMT112, AIMP2, SNRPD3, HNRNPM, FARP1, CALD1, MVB12A, FZD2, COG4, COPZ1, MAP1B, YBX3, SYNCRIP, PCNA, AKAP8, WNT5A, CPSF2, SF3B3, EEF1A2, ACTBL2, TJP2, GPN1, CENPF, PTGER4, YWHAH,
SRSF9, PRKDC, RPL35, MYBBP1A, AP2A2, H3-3A, EZR, MARS1, TRMT6, PPIA, MT1A, ARCN1, KPNB1, SLIRP, SMO, DDX55, RAB5A, RAB11B, MTREX, COPS3, HADHA, PRP4K, KCTD3, RTRAF, HNRNPK,
RSL1D1, SNRPD1, EIF3G, CNGA3, RPL6, HADHB, G3BP1, DDX5, MYO1C, SNRPA1, EIF2S3, CLTA, MYH9, PPP1R12A, BSN, NOP10, XPO1, AFDN, CASP3, BUD23, NELFA, CALM1, GPR3, FNTB, HNRNPF,
ACTA1, TRHR, PGD, DDX39B, BPNT1, CHRM1, SF3A1, CTPS1, MAPK8, ANXA2, DDX27, P4HB, HNRNPA3, CSDE1, PECR, WNT11, DRG1, RPL37, MAPK14, FBL, WNT1, H1-2, ARHGEF6, DGKH, RBM39,
EIF3D, SRP68, JUN, RPL30, HSPA9, PES1, GPR50, PCBP1, NELFB, USP7, HNRNPR, TLN1, SF3B5, RBM3, RAB11FIP5, SEPTIN2, FZD1, RPS3, LASP1, GNMT, LARS1, SPTAN1, HSPA6, GPA33, H1-10,
HSPA5, NOC4L, HNRNPU, ERH, HSPA8, TRMT2A, POP5, HNRNPUL2, PLA1A, NUDT21, ECPAS, RPS9, DKC1, EFTUD2, ROCK1, SNRPE, PTGER2, CDK7, SART1, VIM, SCYL2, AP2B1, TTN, ADH6, SRP9,
MAPK3, MAPK10, RPL38, UBB, CCT2, TAF15, HNRNPH1, CCDC22, RANBP9, RPL18, SNRPC, TUBA1A, WNT10A, SUB1, KPNA3, RPL21, MYL6B, GNAS, SRC, OXSR1, CSNK1G3, AP3B2, INA, BACH2, HNRNPC,
NPM1, NKTR, H2AC21, HSDL2, PIK3C2A, RPL3, RPL22, CSNK1A1L, PRKCA, RTCB, SEC23A, HKDC1, U2AF1, ZRANB2, GSK3B, H2BC17, KIF26A, AP3B1, LGALS4, MYL12B, DPY30, PLK1, RPL10, PRPF8, CCL14,
MCM3, USP10, NTPCR, BABAM2, EIF2AK4, ENO1, PAK5, ANPEP, SUFU, TOX4, MYL6, SRSF1, EDNRA, MYO1E, BYSL, PHKA2, RPS27, PDCD6, FZD6, RPS10, HSPA7, ASCC3, NXF1, XRCC6, TFPI,
WNT9A, PTCH2, SGTA, MAP3K1, DVL2, COPA, RBM42, H2AC13, POTEKP, ATP5F1A

Gene list: ARRB1
arrestin, beta 1. Members of arrestin/beta-arrestin protein family are thought to participate in agonist-mediated desensitization of G-protein-coupled receptors and cause specific dampening of cellular responses to stimuli such as hormones, neurotransmitters, or sensory signals. Arrestin beta 1 is a cytosolic protein and acts as a cofactor in the beta-adrenergic receptor kinase (BARK) mediated desensitization of beta-adrenergic receptors. Besides the central nervous system, it is expressed at high levels in peripheral blood leukocytes, and thus the BARK/beta-arrestin system is believed to play a major role in regulating receptor-mediated immune functions. Alternatively spliced transcripts encoding different isoforms of arrestin beta 1 have been described. [provided by RefSeq, Jan 2011] (NCBI Entrez Gene Database, 408)
Link: http://www.ncbi.nlm.nih.gov/gene/408
